Horner's syndrome
Rattus norvegicus, Rat Genome Database disease ontology annotations

An autonomic neuropathy that is characterized by the classic triad of unilateral ptosis, unilateral miosis with anisocoria, and ipsilateral facial anhidrosis, resulting from unilateral paralysis of the cervical sympathetics.

Identifier: DOID:11486
Synonyms: Acquired Horner Syndrome; Bernard's Syndrome; Bernard Horner syndrome; Bernards Syndrome; Bernard Syndrome; Bernard Syndromes
Parent terms: is a autonomic neuropathy; is a syndrome; is a Miosis
Child terms with annotated genes: Horner Syndrome, Congenital (1)
Evidence codes: ISO sequence orthology

Genes annotated directly (1):
- Gnb2 (G protein subunit beta 2): ISO from ClinVar PMID:25741868

Further genes annotated to more specific terms (1):
- Ptpn11 (protein tyrosine phosphatase, non-receptor type 11)
